# siderophore biosynthetic process

Organism: Xenopus laevis
Source: Gene Ontology annotations
Aspect: biological process
Evidence codes: ISS sequence or structural similarity

The chemical reactions and pathways resulting in the formation of siderophores, low molecular weight Fe(III)-chelating substances made by aerobic or facultatively anaerobic bacteria, especially when growing under iron deficient conditions. The complexes of Fe(3+)-siderophores have very high stability constants and are taken up by specific transport systems by microorganisms; the subsequent release of iron requires enzymatic action.

Genes annotated directly (1):
- bdh2.L (3-hydroxybutyrate dehydrogenase 2 L homeolog): acts upstream of or within, ISS

Identifier: GO:0019290
Synonyms: siderophore anabolism; siderophore biosynthesis; siderophore formation; siderophore synthesis
Parent terms: is a siderophore metabolic process; is a nonribosomal peptide biosynthetic process; is a secondary metabolite biosynthetic process
